ube2w
Danio rerio, FishEnrichr library GO Biological Process 2018

Set type: genes annotated to a Gene Ontology biological process

Genes (83):
- anapc5 (anaphase promoting complex subunit 5)
- rnf19a (ring finger protein 19A, RBR E3 ubiquitin protein ligase)
- huwe1 (HECT, UBA and WWE domain containing E3 ubiquitin protein ligase 1)
- rnf19b (ring finger protein 19B)
- psmb10 (proteasome 20S subunit beta 10)
- psmb12 (proteasome 20S subunit beta 12)
- klhl6 (kelch like family member 6)
- psmf1 (proteasome inhibitor subunit 1)
- wdr81 (WD repeat domain 81)
- si:ch211-212k18
- psmb11b (proteasome 20S subunit beta 11b)
- ube2h (ubiquitin-conjugating enzyme E2H (UBC8 homolog, yeast))
- aktip (akt interacting protein)
- ube4b (ubiquitination factor E4B, UFD2 homolog (S. cerevisiae))
- rpgrb (retinitis pigmentosa GTPase regulator b)
- rnf217 (ring finger protein 217)
- ube2d1b (ubiquitin-conjugating enzyme E2D 1b)
- agap3 (ArfGAP with GTPase domain, ankyrin repeat and PH domain 3)
- ube2a (ubiquitin-conjugating enzyme E2A (RAD6 homolog))
- ube2d2 (ubiquitin-conjugating enzyme E2D 2 (UBC4/5 homolog, yeast))
- dtl (denticleless E3 ubiquitin protein ligase adapter)
- ubap1 (ubiquitin associated protein 1)
- ube2t (ubiquitin-conjugating enzyme E2T (putative))
- ube2d3 (ubiquitin-conjugating enzyme E2D 3)
- hecw2b (HECT, C2 and WW domain containing E3 ubiquitin protein ligase 2b)
- anapc4 (anaphase promoting complex subunit 4)
- si:dkey-175g6
- arih1 (ariadne ubiquitin-conjugating enzyme E2 binding protein homolog 1 (Drosophila))
- stub1 (STIP1 homology and U-Box containing protein 1)
- peli1b (pellino E3 ubiquitin protein ligase 1b)
- ube2al (ubiquitin conjugating enzyme E2 A, like)
- nsfl1c (NSFL1 (p97) cofactor (p47))
- ube4a (ubiquitination factor E4A (UFD2 homolog, yeast))
- rnf41 (ring finger protein 41)
- trim71 (tripartite motif containing 71, E3 ubiquitin protein ligase)
- nedd4l (NEDD4 like E3 ubiquitin protein ligase)
- nploc4 (NPL4 homolog, ubiquitin recognition factor)
- ube2b (ubiquitin-conjugating enzyme E2B (RAD6 homolog))
- uhrf1 (ubiquitin-like with PHD and ring finger domains 1)
- klhl20 (kelch like family member 20)
- psma6a (proteasome 20S subunit alpha 6a)
- ube2d4 (ubiquitin conjugating enzyme E2 D4)
- ube2kb (ubiquitin-conjugating enzyme E2Kb (UBC1 homolog, yeast))
- psmb9a (proteasome 20S subunit beta 9a)
- psma6b (proteasome 20S subunit alpha 6b)
- klhl3 (kelch like family member 3)
- ppil2 (peptidylprolyl isomerase (cyclophilin)-like 2)
- kctd5a (potassium channel tetramerization domain containing 5a)
- LOC794117
- cdc26 (cell division cycle 26 homolog)
- ube2d1a (ubiquitin-conjugating enzyme E2D 1a)
- psmb8a (proteasome 20S subunit beta 8A)
- ube2v2 (ubiquitin-conjugating enzyme E2 variant 2)
- ube2ka (ubiquitin-conjugating enzyme E2Ka (UBC1 homolog, yeast))
- ppp1r11 (protein phosphatase 1, regulatory (inhibitor) subunit 11)
- si:rp71-45k5
- nedd4a (NEDD4 E3 ubiquitin protein ligase a)
- spopla (speckle type BTB/POZ protein like a)
- wwp2 (WW domain containing E3 ubiquitin protein ligase 2)
- peli1a (pellino E3 ubiquitin protein ligase 1a)
- rnf8 (ring finger protein 8, E3 ubiquitin protein ligase)
- spsb4a (splA/ryanodine receptor domain and SOCS box containing 4a)
- rnf111 (ring finger protein 111)
- spoplb (speckle type BTB/POZ protein like b)
- spsb3b (splA/ryanodine receptor domain and SOCS box containing 3b)
- herc2 (HECT and RLD domain containing E3 ubiquitin protein ligase 2)
- lonrf1 (LON peptidase N-terminal domain and ring finger 1)
- spsb4b (splA/ryanodine receptor domain and SOCS box containing 4b)
- sharpin (SHANK-associated RH domain interacting protein)
- ube3c (ubiquitin protein ligase E3C)
- wwp1 (WW domain containing E3 ubiquitin protein ligase 1)
- ube3a (ubiquitin protein ligase E3A)
- ube3b (ubiquitin protein ligase E3B)
- ube2s (ubiquitin-conjugating enzyme E2S)
- kctd2 (potassium channel tetramerization domain containing 2)
- ube2v1 (ubiquitin-conjugating enzyme E2 variant 1)
- bag6l (BCL2 associated athanogene 6, like)
- shrprbck1r (sharpin and rbck1 related)
- ubxn11 (UBX domain protein 11)
- anapc1 (anaphase promoting complex subunit 1)
- arih2 (ariadne homolog 2 (Drosophila))
- spsb3a (splA/ryanodine receptor domain and SOCS box containing 3a)
- psma6l (proteasome 20S subunit alpha 6, like)
